Organism: Pseudomonas aeruginosa PAO1
Source: Gene Ontology annotations
Aspect: molecular function
Evidence codes: IBA biological aspect of ancestor; IDA direct assay; IEA electronic annotation

Genes annotated directly (2):
- pilD (type 4 prepilin peptidase PilD): enables, IDA PMID:8096341
- PA2735 (restriction-modification system protein): enables, IEA; IBA

Further genes annotated to more specific terms (16):
hemK ksgA PA4627 PA0419 PA2179 PA0370 PA3680 PA1678 PA3840 rsmG prmA PA4420 PA5019 PA3048 PA4617 PA5071

GO term: N-methyltransferase activity
Catalysis of the transfer of a methyl group to the nitrogen atom of an acceptor molecule.
Identifier: GO:0008170
Parent terms: is a methyltransferase activity
Child terms with annotated genes: rRNA (adenine-N6,N6-)-dimethyltransferase activity (1); rRNA (adenine-N6-)-methyltransferase activity (2); rRNA (guanine-N2-)-methyltransferase activity (5); lysine N-methyltransferase activity (1); protein-glutamine N-methyltransferase activity (3); rRNA (uridine-N3-)-methyltransferase activity (2); rRNA (guanine-N7-)-methyltransferase activity (2); rRNA (cytosine-N4-)-methyltransferase activity (1)
